# RNA splicing

Organism: Nakaseomyces glabratus CBS 138
Source: Gene Ontology annotations
Aspect: biological process
Evidence codes: IEA electronic annotation

The process of removing sections of the primary RNA transcript to remove sequences not present in the mature form of the RNA and joining the remaining sections to form the mature form of the RNA.

Genes annotated directly (2):
- SMD2 (mRNA splicing protein SMD2): acts upstream of or within, IEA
- CAGL0F08701g: acts upstream of or within, IEA

Further genes annotated to more specific terms (28):
- CAGL0G00748g
- CAGL0F06435g
- CAGL0D01628g
- CAGL0G09933g
- CAGL0D02150g
- CAGL0C01529g
- CAGL0I02266g
- CAGL0M10912g
- CAGL0E06446g
- CAGL0J09592g
- CAGL0D02376g
- CAGL0K08074g
- TRL1 (tRNA ligase)
- CAGL0M11594g
- CAGL0F07557g
- CAGL0L05368g
- CAGL0D02772g
- CAGL0F02475g
- CAGL0M11814g
- CAGL0G03025g
- CAGL0L08404g
- CAGL0F02915g
- CAGL0I00528g
- CAGL0M04631g
- CAGL0M08976g
- CAGL0A02772g
- CAGL0H04917g
- CAGL0E01023g

Identifier: GO:0008380
Parent terms: is a RNA processing
Child terms with annotated genes: RNA splicing, via transesterification reactions (24); RNA splicing, via endonucleolytic cleavage and ligation (4)
